Gene list: Proximal Tubule Epithelial Cell (id:523)
Species: Homo sapiens
Database: Enrichr library HuBMAP ASCT plus B augmented w RNAseq Coexpression
Set type: marker genes of a cell type
Resource: https://hubmapconsortium.github.io/ccf-asct-reporter/

Genes (101):
- A1CF (APOBEC1 complementation factor)
- A2M (alpha-2-macroglobulin)
- ABAT (4-aminobutyrate aminotransferase)
- ABCG5 (ATP binding cassette subfamily G member 5)
- ABCG8 (ATP binding cassette subfamily G member 8)
- ACSM2A (acyl-CoA synthetase medium chain family member 2A)
- ACSM5 (acyl-CoA synthetase medium chain family member 5)
- AFM (afamin)
- AGXT2 (alanine--glyoxylate aminotransferase 2)
- ALDH1L1 (aldehyde dehydrogenase 1 family member L1)
- ALDH6A1 (aldehyde dehydrogenase 6 family member A1)
- ALDOB (aldolase, fructose-bisphosphate B)
- ANKS4B (ankyrin repeat and sterile alpha motif domain containing 4B)
- APOA4 (apolipoprotein A4)
- APOB (apolipoprotein B)
- APOC3 (apolipoprotein C3)
- ASPA (aspartoacylase)
- ASXL3 (ASXL transcriptional regulator 3)
- BHMT (betaine--homocysteine S-methyltransferase)
- BKGD (beta-keto-L-gulonate decarboxylase)
- C6 (complement C6)
- C7 (complement C7)
- CHL1 (cell adhesion molecule L1 like)
- CHN2 (chimerin 2)
- CNTN4 (contactin 4)
- CUBN (cubilin)
- CYP2C9 (cytochrome P450 family 2 subfamily C member 9)
- CYP3A4 (cytochrome P450 family 3 subfamily A member 4)
- CYP3A5 (cytochrome P450 family 3 subfamily A member 5)
- CYP4A11 (cytochrome P450 family 4 subfamily A member 11)
- CYP4A22 (cytochrome P450 family 4 subfamily A member 22)
- DAO (D-amino acid oxidase)
- DPYS (dihydropyrimidinase)
- EDNRB (endothelin receptor type B)
- ENPP7 (ectonucleotide pyrophosphatase/phosphodiesterase 7)
- F11 (coagulation factor XI)
- FABP1 (fatty acid binding protein 1)
- FMO1 (flavin containing dimethylaniline monoxygenase 1)
- FMO5 (flavin containing dimethylaniline monoxygenase 5)
- FREM1 (FRAS1 related extracellular matrix 1)
- GATM (glycine amidinotransferase)
- GBA3 (glucosylceramidase beta 3 (gene/pseudogene))
- GJB1 (gap junction protein beta 1)
- HAO2 (hydroxyacid oxidase 2)
- HNF4A (hepatocyte nuclear factor 4 alpha)
- IYD (iodotyrosine deiodinase)
- KALRN (kalirin RhoGEF kinase)
- KCNJ10 (potassium inwardly rectifying channel subfamily J member 10)
- KCNJ16 (potassium inwardly rectifying channel subfamily J member 16)
- KNG1 (kininogen 1)
- L3MBTL4 (L3MBTL histone methyl-lysine binding protein 4)
- LPA (lipoprotein(a))
- LRP2 (LDL receptor related protein 2)
- MAOB (monoamine oxidase B)
- MRO (maestro)
- MTTP (microsomal triglyceride transfer protein)
- NAT8 (N-acetyltransferase 8 (putative))
- NPY6RP (neuropeptide Y receptor Y6, pseudogene)
- NR1H4 (nuclear receptor subfamily 1 group H member 4)
- OTC (ornithine transcarbamylase)
- PAH (phenylalanine hydroxylase)
- PBLD (phenazine biosynthesis like protein domain containing)
- PCK1 (phosphoenolpyruvate carboxykinase 1)
- PHYHIPL (phytanoyl-CoA 2-hydroxylase interacting protein like)
- PKHD1 (PKHD1 ciliary IPT domain containing fibrocystin/polyductin)
- PLA2G12B (phospholipase A2 group XIIB)
- PLG (plasminogen)
- PREX2 (phosphatidylinositol-3,4,5-trisphosphate dependent Rac exchange factor 2)
- PROX1 (prospero homeobox 1)
- PTPRD (protein tyrosine phosphatase receptor type D)
- RBP2 (retinol binding protein 2)
- RGN (regucalcin)
- SLC10A2 (solute carrier family 10 member 2)
- SLC13A1 (solute carrier family 13 member 1)
- SLC17A1 (solute carrier family 17 member 1)
- SLC17A4 (solute carrier family 17 member 4)
- SLC17A8 (solute carrier family 17 member 8)
- SLC22A12 (solute carrier family 22 member 12)
- SLC22A6 (solute carrier family 22 member 6)
- SLC22A7 (solute carrier family 22 member 7)
- SLC22A8 (solute carrier family 22 member 8)
- SLC28A1 (solute carrier family 28 member 1)
- SLC2A2 (solute carrier family 2 member 2)
- SLC39A5 (solute carrier family 39 member 5)
- SLC3A1 (solute carrier family 3 member 1)
- SLC5A12 (solute carrier family 5 member 12)
- SLC5A9 (solute carrier family 5 member 9)
- SLC6A1 (solute carrier family 6 member 1)
- SLC6A13 (solute carrier family 6 member 13)
- SLC7A9 (solute carrier family 7 member 9)
- SLCO2B1 (solute carrier organic anion transporter family member 2B1)
- SMLR1 (small leucine rich protein 1)
- SORBS1 (sorbin and SH3 domain containing 1)
- SOX6 (SRY-box transcription factor 6)
- SPARCL1 (SPARC like 1)
- TMEM176A (transmembrane protein 176A)
- UGT2A3 (UDP glucuronosyltransferase family 2 member A3)
- UGT2B7 (UDP glucuronosyltransferase family 2 member B7)
- UGT3A1 (UDP glycosyltransferase family 3 member A1)
- UMOD (uromodulin)
- UPP2 (uridine phosphorylase 2)
